GO term: Wnt receptor activity
Species: Sus scrofa
Database: Gene Ontology annotations
Description: Combining with a Wnt protein and transmitting the signal across the plasma membrane to initiate a change in cell activity.
Identifier: GO:0042813
Synonyms: Wnt-activated receptor activity
Parent terms: is a transmembrane signaling receptor activity
Aspect: molecular function
Evidence codes: IBA biological aspect of ancestor; IEA electronic annotation

Genes annotated directly (1):
- ME3 (malic enzyme 3): enables, IEA; IBA

Genes annotated directly: enables, IEA (7):
FZD10, FZD5, FZD9, LRP5, LRP6, PKD1, ROR1

Genes annotated directly: enables, IBA; IEA (6):
FZD1, FZD2, FZD3, FZD6, FZD7, FZD8
